Relations of Homo sapiens SAFB in curated interaction databases, through Pathway Commons

SAFB interacts with AAGAB (IntAct) [PMID 28877994]; AAK1 (IntAct) [PMID 28877994]; AASDHPPT (IntAct) [PMID 28877994]; ABCC1 (BioGRID) [PMID 22939629]; ABCE1 (BioGRID) [PMID 25659154]; ABHD16A (BIND/IntAct/BioGRID/HPRD) [PMID 14667819]; ABLIM1 (IntAct) [PMID 28877994]; ACAA1 (IntAct) [PMID 28877994]; ACAT1 (IntAct/BioGRID) [PMID 22939629, 28877994]; ACE2 (BioGRID) [PMID 34709727]; ACIN1 (BioGRID) [PMID 22939629, 26344197]; ACLY (IntAct) [PMID 28877994]; ACTC1 (IntAct) [PMID 28877994]; ACTG1 (IntAct) [PMID 28877994]; ACTL8 (IntAct) [PMID 28877994]; ACTN1 (IntAct) [PMID 28877994]; ACTN4 (IntAct) [PMID 28877994]; ACTR1A (IntAct) [PMID 28877994]; ACTR2 (IntAct) [PMID 28877994]; ACTR3 (IntAct) [PMID 28877994]; ADA (IntAct) [PMID 28877994]; ADD1 (IntAct) [PMID 28877994]; ADD3 (IntAct) [PMID 28877994]; ADRM1 (IntAct) [PMID 28877994]; AGO2 (IntAct) [PMID 28877994].
SAFB interacts with AGR2 (BioGRID) [PMID 30575818]; AHCY (IntAct) [PMID 28877994]; AHNAK (IntAct) [PMID 28877994]; AHSA1 (IntAct) [PMID 28877994]; AIM2 (IntAct/BioGRID) [PMID 25665578]; AIMP1 (IntAct) [PMID 28877994]; AIMP2 (IntAct/BioGRID) [PMID 28877994, 35546148]; AK2 (BioGRID) [PMID 22939629]; ALDOA (IntAct) [PMID 28877994]; ALPG (IntAct) [PMID 28877994]; ALPI (IntAct) [PMID 28877994]; ANAPC15 (BioGRID) [PMID 33961781]; ANLN (BioGRID) [PMID 31586073]; ANXA2 (IntAct) [PMID 28877994]; ANXA7 (IntAct) [PMID 28877994]; AP1B1 (IntAct) [PMID 28877994]; AP1G1 (IntAct) [PMID 28877994]; AP1M1 (IntAct) [PMID 28877994]; AP1M2 (IntAct) [PMID 28877994]; AP2A1 (IntAct) [PMID 28877994]; AP2A2 (IntAct) [PMID 28877994]; AP2B1 (IntAct) [PMID 28877994]; AP2M1 (IntAct) [PMID 28877994]; APEX1 (BioGRID) [PMID 28986522]; APOBEC3D (IntAct/BioGRID) [PMID 28514442].
SAFB interacts with APOBEC3F (IntAct) [PMID 28877994]; APOE (IntAct) [PMID 28877994]; AR (IntAct) [PMID 27731383]; ARFGAP1 (IntAct) [PMID 28877994]; ARPC1A (IntAct) [PMID 28877994]; ARPC1B (IntAct) [PMID 28877994]; ARPC2 (IntAct) [PMID 28877994]; ASH2L (IntAct) [PMID 28877994]; ATF1 (BioGRID) [PMID 29884807, 35271311]; ATG101 (BioGRID) [PMID 35271311]; ATG13 (BioGRID) [PMID 35271311]; ATG16L1 (BioGRID) [PMID 30196744]; ATP1A1 (IntAct) [PMID 28877994]; ATP1B3 (IntAct) [PMID 28877994]; ATP6AP1 (IntAct) [PMID 28877994]; ATP6V0A1 (IntAct) [PMID 28877994]; ATP6V0D1 (IntAct) [PMID 28877994]; ATP6V1A (IntAct) [PMID 28877994]; ATP6V1C1 (IntAct) [PMID 28877994]; ATXN2L (IntAct) [PMID 28877994]; AURKA (IntAct/BioGRID) [PMID 28877994, 32989298]; BAG5 (IntAct) [PMID 28877994]; BASP1 (IntAct) [PMID 28877994]; BIN1 (IntAct) [PMID 28877994]; BIRC3 (BioGRID) [PMID 30948266].
SAFB interacts with BMP2K (IntAct) [PMID 28877994]; BOD1L1 (IntAct) [PMID 28877994]; BRD4 (BioGRID) [PMID 31239290, 32416067]; BSG (BioGRID) [PMID 34709727]; BST2 (IntAct) [PMID 28877994]; BTF3 (BioGRID) [PMID 33644029]; BTRC (BioGRID) [PMID 36199071]; BUB3 (IntAct) [PMID 28877994]; BZW1 (IntAct) [PMID 28877994]; C10orf88 (IntAct) [PMID 28877994]; C1QBP (IntAct) [PMID 28877994]; C1orf198 (IntAct) [PMID 28877994]; C1orf35 (IntAct) [PMID 28877994]; CADM1 (IntAct) [PMID 28877994]; CALCOCO1 (IntAct) [PMID 28877994]; CALCOCO2 (IntAct) [PMID 28877994]; CALD1 (IntAct) [PMID 28877994]; CALR (IntAct) [PMID 28877994]; CAPN1 (BioGRID) [PMID 33961781]; CAPN13 (IntAct/BioGRID) [PMID 28514442]; CAPRIN1 (IntAct) [PMID 28877994]; CAPZA1 (IntAct) [PMID 28877994]; CAPZA2 (IntAct) [PMID 28877994]; CASK (IntAct) [PMID 28877994]; CCAR2 (IntAct) [PMID 28877994].
SAFB interacts with CCNY (IntAct) [PMID 28877994]; CCT3 (IntAct) [PMID 28877994]; CCT5 (IntAct) [PMID 28877994]; CCT6A (IntAct) [PMID 28877994]; CCT8 (IntAct) [PMID 28877994]; CD2AP (IntAct) [PMID 28877994]; CD55 (IntAct) [PMID 28877994]; CDC37 (IntAct/BioGRID) [PMID 21900206]; CDCA3 (IntAct) [PMID 28877994]; CDH1 (IntAct) [PMID 28877994]; CDK1 (IntAct/BioGRID) [PMID 29128334]; CDK9 (BioGRID) [PMID 26209609]; CEBPA (IntAct) [PMID 28877994]; CFL1 (IntAct) [PMID 28877994]; CFTR (IntAct) [PMID 36012204]; CGN (IntAct) [PMID 28877994]; CHD1 (BioGRID/HPRD) [PMID 12890497]; CHD3 (IntAct/BioGRID/HPRD) [PMID 16169070, 28977666]; CHD4 (BioGRID) [PMID 28977666]; CHMP4B (IntAct) [PMID 28877994]; CHMP4C (BioGRID) [PMID 31586073]; CHORDC1 (IntAct) [PMID 28877994]; CIAO1 (IntAct) [PMID 28877994]; CIAPIN1 (IntAct) [PMID 28877994]; CIT (BioGRID) [PMID 31586073].
SAFB interacts with CKAP4 (IntAct) [PMID 28877994]; CKB (IntAct) [PMID 28877994]; CLDND1 (IntAct) [PMID 28877994]; CLEC4D (BioGRID) [PMID 34709727]; CLEC4E (BioGRID) [PMID 34709727]; CLINT1 (IntAct) [PMID 28877994]; CLK1 (BioGRID) [PMID 12890497]; CLNS1A (IntAct) [PMID 28877994]; CLTA (IntAct) [PMID 28877994]; CLTB (IntAct) [PMID 28877994]; CLTC (IntAct) [PMID 28877994]; CLU (IntAct) [PMID 28877994]; CMAS (IntAct) [PMID 28877994]; CNN2 (IntAct) [PMID 28877994]; CNN3 (IntAct) [PMID 28877994]; CNP (IntAct) [PMID 28877994]; CNTN4 (IntAct) [PMID 28877994]; COBL (IntAct) [PMID 28877994]; COBLL1 (IntAct) [PMID 28877994]; COPG1 (IntAct) [PMID 28877994]; COPS3 (IntAct) [PMID 28877994]; COPS4 (IntAct) [PMID 28877994]; COQ2 (IntAct/BioGRID) [PMID 29128334]; CORO1B (IntAct/BioGRID) [PMID 22939629, 28877994]; CORO1C (IntAct) [PMID 28877994].
SAFB interacts with COX15 (IntAct/BioGRID) [PMID 29128334]; CPNE1 (IntAct) [PMID 28877994]; CPSF3 (IntAct) [PMID 28877994]; CPSF6 (BioGRID) [PMID 22939629, 35271311]; CRACD (IntAct) [PMID 28877994]; CRKL (IntAct) [PMID 28877994]; CSNK1A1 (IntAct) [PMID 28877994]; CSNK1D (IntAct) [PMID 28877994]; CSNK1G3 (IntAct) [PMID 28877994]; CSNK2A1 (IntAct/BioGRID) [PMID 22113938, 28877994]; CTNNA1 (IntAct) [PMID 28877994]; CTNNB1 (IntAct) [PMID 28877994]; CTNND1 (IntAct) [PMID 28877994]; CTSL (BioGRID) [PMID 34709727]; CTTN (IntAct) [PMID 28877994]; CUL3 (IntAct/BioGRID) [PMID 21145461]; CUL4B (BioGRID) [PMID 28225217]; CUL7 (BioGRID) [PMID 24711643]; CXADR (IntAct) [PMID 28877994]; CXXC1 (IntAct) [PMID 28877994]; CYCS (HPRD) [PMID 11784858]; DAB2 (IntAct) [PMID 28877994]; DBN1 (IntAct) [PMID 28877994]; DCAF7 (IntAct) [PMID 28877994]; DCP1A (IntAct) [PMID 28877994].
SAFB interacts with DCP1B (IntAct) [PMID 28877994]; DCUN1D3 (IntAct) [PMID 28877994]; DDX1 (IntAct) [PMID 28877994]; DDX17 (IntAct) [PMID 28877994]; DDX20 (IntAct) [PMID 28877994]; DDX21 (IntAct/BioGRID) [PMID 28877994, 35271311]; DDX23 (BioGRID) [PMID 34079125]; DDX3X (IntAct) [PMID 28877994]; DDX41 (IntAct) [PMID 25920683, 28877994]; DDX42 (IntAct) [PMID 28877994]; DDX5 (IntAct) [PMID 28877994]; DDX6 (IntAct) [PMID 28877994]; DENND1A (IntAct) [PMID 28877994]; DHCR7 (IntAct) [PMID 28877994]; DHPS (IntAct) [PMID 28877994]; DHX15 (IntAct) [PMID 28877994]; DHX40 (BioGRID) [PMID 34079125]; DHX8 (BioGRID) [PMID 34079125]; DICER1 (IntAct) [PMID 28877994]; DLG1 (IntAct) [PMID 28877994]; DLST (IntAct/BioGRID) [PMID 28877994, 29128334]; DNAJA1 (IntAct/BioGRID) [PMID 28877994, 35831314]; DNAJA2 (IntAct/BioGRID) [PMID 28877994, 35831314]; DNAJA3 (IntAct) [PMID 28877994]; DNAJB1 (IntAct) [PMID 28877994].
SAFB interacts with DNAJB11 (IntAct) [PMID 28877994]; DNAJB12 (IntAct) [PMID 28877994]; DNAJB2 (IntAct) [PMID 28877994]; DNM1L (IntAct/BioGRID) [PMID 29128334]; DNMBP (IntAct) [PMID 28877994]; DOT1L (BioGRID) [PMID 35850772]; DPP4 (IntAct/BioGRID) [PMID 28877994, 34709727]; DRG1 (IntAct) [PMID 28877994]; DSG2 (IntAct) [PMID 28877994]; DSP (IntAct) [PMID 28877994]; DYNLRB1 (BioGRID) [PMID 22939629]; E2F1 (BIND) [PMID 12629508]; EDC3 (IntAct) [PMID 28877994]; EDC4 (IntAct) [PMID 28877994]; EED (BioGRID) [PMID 24457600]; EEF1A1 (IntAct) [PMID 28877994]; EEF1D (IntAct) [PMID 20195357, 28877994]; EEF1G (IntAct/BioGRID) [PMID 28877994, 35831314]; EEF2 (IntAct) [PMID 28877994]; EHD1 (IntAct) [PMID 28877994]; EIF2S1 (IntAct) [PMID 28877994]; EIF3A (IntAct) [PMID 28877994]; EIF3B (IntAct) [PMID 28877994]; EIF3D (IntAct) [PMID 28877994]; EIF3G (IntAct) [PMID 28877994].
SAFB interacts with EIF3H (IntAct) [PMID 28877994]; EIF3I (IntAct) [PMID 28877994]; EIF3J (IntAct) [PMID 28877994]; EIF3M (IntAct) [PMID 28877994]; EIF4A1 (IntAct) [PMID 28877994]; EIF4A3 (IntAct) [PMID 28877994]; EIF4B (IntAct) [PMID 28877994]; EIF4ENIF1 (IntAct) [PMID 28877994]; ELAVL1 (IntAct/BioGRID) [PMID 19322201, 28877994]; ELAVL2 (IntAct/BioGRID) [PMID 28514442]; EMD (IntAct) [PMID 28877994]; EML4 (IntAct/BioGRID) [PMID 28877994, 35831314]; EMP2 (IntAct) [PMID 28877994]; EP300 (BioGRID) [PMID 33742100]; EPB41L1 (IntAct) [PMID 28877994]; EPB41L2 (IntAct) [PMID 28877994]; EPB41L5 (IntAct) [PMID 28877994]; EPCAM (IntAct) [PMID 28877994]; EPHA6 (IntAct/BioGRID) [PMID 35384245]; EPN1 (IntAct) [PMID 28877994]; EPN3 (IntAct) [PMID 28877994]; EPPK1 (BioGRID) [PMID 22939629]; EPRS1 (IntAct) [PMID 28877994]; EPS15 (IntAct) [PMID 28877994]; EPS15L1 (IntAct) [PMID 28877994].
SAFB interacts with EPS8L2 (IntAct) [PMID 28877994]; EPSTI1 (IntAct) [PMID 28877994]; ERAL1 (IntAct) [PMID 28877994]; ERLEC1 (BioGRID) [PMID 33961781]; ERLIN1 (IntAct) [PMID 28877994]; ERLIN2 (IntAct) [PMID 28877994]; ERP44 (IntAct) [PMID 28877994]; ESR1 (BioGRID/HPRD) [PMID 10707955, 15066997, 21527249]; ESR2 (BioGRID) [PMID 29509190]; EWSR1 (BioGRID) [PMID 24999758]; EXOSC7 (IntAct) [PMID 28877994]; EXOSC8 (IntAct) [PMID 28877994]; EZR (IntAct) [PMID 28877994]; FAM221A (IntAct) [PMID 28877994]; FANCD2 (BioGRID) [PMID 31180492]; FARP1 (IntAct) [PMID 28877994]; FASN (IntAct) [PMID 28877994]; FBP1 (BioGRID) [PMID 32041737]; FBXO22 (IntAct) [PMID 28877994]; FCHO2 (IntAct) [PMID 28877994]; FDFT1 (IntAct) [PMID 28877994]; FGFR2 (IntAct/BioGRID) [PMID 35384245]; FH (IntAct) [PMID 28877994]; FLII (IntAct) [PMID 28877994]; FLNA (IntAct) [PMID 28877994].
SAFB interacts with FLOT1 (IntAct) [PMID 28877994]; FLOT2 (IntAct) [PMID 28877994]; FMNL2 (IntAct) [PMID 28877994]; FMR1 (IntAct) [PMID 28877994, 31413325]; FN3K (IntAct) [PMID 28877994]; FOLR1 (IntAct) [PMID 28877994]; FOXA1 (BioGRID) [PMID 27926873]; FOXO1 (BioGRID) [PMID 36964488]; FSCN1 (BioGRID) [PMID 31298480]; FURIN (BioGRID) [PMID 34709727]; FUS (IntAct/BioGRID) [PMID 27731383, 28877994, 29884807, 35271311]; FXR1 (IntAct) [PMID 28877994]; G3BP1 (IntAct) [PMID 28877994, 34901782]; G3BP2 (IntAct) [PMID 28877994]; GAK (IntAct) [PMID 28877994]; GANAB (IntAct) [PMID 28877994]; GAPDH (IntAct) [PMID 28877994]; GATA4 (BioGRID) [PMID 35182466]; GCN1 (BioGRID) [PMID 22939629]; GDI2 (IntAct) [PMID 28877994]; GEMIN2 (IntAct) [PMID 28877994]; GEMIN4 (IntAct) [PMID 28877994]; GEMIN5 (IntAct) [PMID 28877994]; GEMIN8 (IntAct) [PMID 28877994]; GGCX (IntAct/BioGRID) [PMID 30021884].
SAFB interacts with GGH (IntAct) [PMID 28877994]; GIPC1 (IntAct) [PMID 28877994]; GJA1 (IntAct) [PMID 28877994]; GLDC (IntAct/BioGRID) [PMID 28877994, 34244482]; GLG1 (IntAct) [PMID 28877994]; GLRX3 (IntAct) [PMID 28877994]; GNA11 (IntAct) [PMID 28877994]; GNA13 (IntAct) [PMID 28877994]; GNAI2 (IntAct) [PMID 28877994]; GNAI3 (IntAct) [PMID 28877994]; GNAQ (IntAct) [PMID 28877994]; GNAS (IntAct) [PMID 28877994]; GNB1 (IntAct) [PMID 28877994]; GNB2 (IntAct) [PMID 28877994]; GNPDA1 (IntAct) [PMID 28877994]; GPC1 (IntAct) [PMID 28877994]; GPC3 (IntAct) [PMID 28877994]; GPRC5A (IntAct) [PMID 28877994]; GPRC5C (IntAct) [PMID 28877994]; GSN (IntAct) [PMID 28877994]; GTF2I (IntAct) [PMID 28877994]; GULP1 (IntAct) [PMID 28877994]; H1-2 (IntAct) [PMID 28877994]; H1-5 (IntAct) [PMID 28877994]; H4C1 (BioGRID) [PMID 30804502].
SAFB interacts with H4C11 (BioGRID) [PMID 30804502]; H4C12 (BioGRID) [PMID 30804502]; H4C13 (BioGRID) [PMID 30804502]; H4C14 (BioGRID) [PMID 30804502]; H4C15 (BioGRID) [PMID 30804502]; H4C16 (BioGRID) [PMID 30804502]; H4C2 (BioGRID) [PMID 30804502]; H4C3 (BioGRID) [PMID 30804502]; H4C4 (BioGRID) [PMID 30804502]; H4C5 (BioGRID) [PMID 30804502]; H4C6 (BioGRID) [PMID 30804502]; H4C8 (BioGRID) [PMID 30804502]; H4C9 (BioGRID) [PMID 30804502]; HADHA (IntAct) [PMID 28877994]; HADHB (IntAct) [PMID 28877994]; HCFC1 (IntAct) [PMID 28877994]; HDAC3 (BioGRID) [PMID 16195251, 21527249]; HDLBP (IntAct) [PMID 28877994]; HELZ (IntAct) [PMID 28877994]; HIP1 (IntAct) [PMID 28877994]; HLA-A (IntAct) [PMID 28877994]; HMGB1 (IntAct/BioGRID) [PMID 29721183]; HNRNPA0 (IntAct) [PMID 28877994]; HNRNPA1 (IntAct/BioGRID/HPRD) [PMID 10212141, 22446626, 26496610, 28877994, 34079125]; HNRNPA2B1 (IntAct) [PMID 28877994].
SAFB interacts with HNRNPA3 (IntAct) [PMID 28877994]; HNRNPAB (IntAct) [PMID 28877994]; HNRNPC (IntAct/BioGRID) [PMID 28877994, 35831314]; HNRNPD (BIND/IntAct/BioGRID/HPRD) [PMID 10933876, 28877994]; HNRNPDL (IntAct) [PMID 28877994]; HNRNPF (IntAct/BioGRID) [PMID 28877994, 35831314]; HNRNPH3 (IntAct) [PMID 28877994]; HNRNPK (BIND/IntAct/HPRD) [PMID 10809782, 28877994]; HNRNPL (IntAct) [PMID 28877994]; HNRNPM (IntAct) [PMID 28877994]; HNRNPU (BioGRID) [PMID 26344197]; HNRNPUL1 (BioGRID) [PMID 26344197]; HSD17B4 (IntAct) [PMID 28877994]; HSDL2 (IntAct) [PMID 28877994]; HSP90AA1 (IntAct) [PMID 28877994]; HSP90AB1 (IntAct) [PMID 28877994]; HSP90B1 (IntAct) [PMID 28877994]; HSPA1A (IntAct) [PMID 28877994]; HSPA1B (IntAct) [PMID 28877994]; HSPA5 (IntAct) [PMID 28877994]; HSPA8 (IntAct/BioGRID) [PMID 28877994, 32687490]; HSPA9 (IntAct) [PMID 28877994]; HSPB1 (BioGRID) [PMID 35831314]; HSPBP1 (IntAct) [PMID 28877994]; HSPD1 (IntAct/BioGRID) [PMID 28877994, 30021884].
SAFB interacts with HSPH1 (IntAct) [PMID 28877994]; HYCC1 (IntAct) [PMID 28877994]; IARS1 (IntAct) [PMID 28877994]; IDH1 (IntAct) [PMID 28877994]; IFI16 (IntAct/BioGRID) [PMID 25665578]; IFI27L1 (BioGRID) [PMID 33961781]; IGF2BP1 (IntAct) [PMID 28877994]; IGF2BP2 (IntAct) [PMID 28877994]; IGF2BP3 (IntAct) [PMID 28877994]; IL7R (BioGRID) [PMID 23151878]; ILF2 (IntAct) [PMID 28877994]; INPP5A (IntAct) [PMID 28877994]; IQGAP1 (IntAct) [PMID 28877994]; ITM2B (IntAct) [PMID 28877994]; JUN (IntAct) [PMID 25609649]; JUP (IntAct) [PMID 28877994]; KCTD3 (IntAct) [PMID 28877994]; KHDRBS1 (IntAct) [PMID 28877994]; KHDRBS2 (BioGRID) [PMID 17643375]; KHSRP (IntAct) [PMID 28877994]; KIF14 (BioGRID) [PMID 31586073]; KIF20A (BioGRID) [PMID 31586073]; KIF23 (BioGRID) [PMID 31586073]; KIF5B (IntAct) [PMID 28877994]; KIN (IntAct) [PMID 28877994].
SAFB interacts with KLHL20 (BioGRID) [PMID 33961781]; KPNA1 (IntAct) [PMID 28877994]; KPNA3 (IntAct) [PMID 28877994]; KPNB1 (IntAct) [PMID 28877994]; KRI1 (IntAct/BioGRID) [PMID 30021884]; LACTB (IntAct) [PMID 28877994]; LAD1 (IntAct) [PMID 28877994]; LAMP2 (BioGRID) [PMID 22939629]; LARP1 (IntAct) [PMID 28877994]; LASP1 (IntAct) [PMID 28877994]; LCK (IntAct/BioGRID) [PMID 31980649]; LDHA (IntAct) [PMID 28877994]; LDHB (IntAct) [PMID 28877994]; LGALS8 (IntAct) [PMID 28877994]; LGR4 (BioGRID) [PMID 24639526]; LIMA1 (IntAct) [PMID 28877994]; LIMCH1 (IntAct) [PMID 28877994]; LINC00941 (BioGRID) [PMID 35977942]; LINC02910 (BioGRID) [PMID 33961781]; LMNA (IntAct) [PMID 28877994]; LMNB1 (IntAct) [PMID 28877994]; LMO7 (IntAct) [PMID 28877994]; LRPAP1 (IntAct) [PMID 28877994]; LRPPRC (IntAct) [PMID 28877994]; LRRC59 (IntAct) [PMID 28877994].
SAFB interacts with LRRK2 (IntAct) [PMID 23075850]; LSM11 (IntAct) [PMID 28877994]; LSM14A (IntAct) [PMID 28877994]; LTK (IntAct/BioGRID) [PMID 35384245]; LUZP1 (IntAct) [PMID 28877994]; MALSU1 (IntAct) [PMID 28877994]; MAP1LC3A (IntAct/BioGRID) [PMID 20562859, 22963397]; MAP1LC3B (IntAct/BioGRID) [PMID 20562859, 21900206, 31006538]; MAP4 (IntAct) [PMID 28877994]; MAP7D2 (IntAct) [PMID 28877994]; MAPK1 (IntAct) [PMID 28877994]; MAPK14 (IntAct) [PMID 28877994]; MAPKAPK2 (BioGRID) [PMID 33961781]; MAPT (IntAct) [PMID 35063084]; MARCKS (IntAct) [PMID 28877994]; MARCKSL1 (IntAct) [PMID 28877994]; MATR3 (IntAct/BioGRID) [PMID 26496610, 28877994, 29511296]; MCM3 (IntAct) [PMID 28877994]; MCM4 (BioGRID) [PMID 26344197]; MCM5 (IntAct) [PMID 28877994]; MDH1 (IntAct) [PMID 28877994]; MDH2 (IntAct) [PMID 28877994]; MED4 (IntAct) [PMID 28877994]; MEN1 (BioGRID) [PMID 35850772]; MERTK (IntAct/BioGRID) [PMID 35384245].
SAFB interacts with MFGE8 (IntAct) [PMID 28877994]; MICALL1 (IntAct) [PMID 28877994]; MIR199A1 (BioGRID) [PMID 28431233]; MIR363 (BioGRID) [PMID 28431233]; MIR98 (BioGRID) [PMID 28431233]; MIRLET7A1 (BioGRID) [PMID 28431233]; MIRLET7A2 (BioGRID) [PMID 28431233]; MIRLET7D (BioGRID) [PMID 28431233]; MISP (IntAct) [PMID 28877994]; MOCOS (IntAct) [PMID 28877994]; MOV10 (IntAct) [PMID 28877994]; MPHOSPH8 (IntAct/BioGRID) [PMID 26496610]; MPRIP (IntAct) [PMID 28877994]; MSI2 (IntAct) [PMID 28877994]; MTUS1 (IntAct) [PMID 28877994]; MTUS2 (IntAct) [PMID 28877994]; MVP (IntAct) [PMID 28877994]; MYC (BioGRID) [PMID 29467282, 35013218, 36424410]; MYCN (BioGRID) [PMID 35013218]; MYH9 (IntAct) [PMID 28877994]; MYL12B (IntAct) [PMID 28877994]; MYL6 (IntAct) [PMID 28877994]; MYLK2 (IntAct/BioGRID) [PMID 31980649]; MYO18A (IntAct) [PMID 28877994]; MYO1B (IntAct) [PMID 28877994].
SAFB interacts with MYO1D (IntAct) [PMID 28877994]; MYO6 (IntAct) [PMID 28877994]; MYOF (IntAct) [PMID 28877994]; NAA40 (BioGRID) [PMID 33916271]; NACA (IntAct) [PMID 28877994]; NAGK (IntAct) [PMID 28877994]; NAP1L1 (IntAct) [PMID 28877994]; NAPA (IntAct) [PMID 28877994]; NAPG (IntAct) [PMID 28877994]; NCBP1 (IntAct) [PMID 28877994, 32960270]; NCBP2 (IntAct) [PMID 32960270]; NCBP3 (IntAct) [PMID 32960270]; NCL (IntAct) [PMID 28877994]; NCOR1 (BioGRID) [PMID 16195251, 21527249]; NCSTN (BioGRID) [PMID 22939629]; NDE1 (IntAct) [PMID 28877994]; NDUFS2 (IntAct) [PMID 28877994]; NECAP1 (IntAct) [PMID 28877994]; NHERF2 (IntAct) [PMID 28877994]; NPM1 (IntAct) [PMID 28877994]; NR2C2 (BioGRID) [PMID 30463901]; NRP1 (BioGRID) [PMID 34709727]; NSF (IntAct) [PMID 28877994]; NTRK1 (BioGRID) [PMID 25921289]; NUDC (IntAct) [PMID 28877994].
SAFB interacts with NUFIP2 (IntAct) [PMID 28877994]; NUMB (IntAct) [PMID 28877994]; NUP43 (BioGRID) [PMID 37689310]; NUPR1 (BioGRID) [PMID 32780723]; NWD1 (IntAct) [PMID 28877994]; OAS1 (IntAct) [PMID 28877994]; OAT (IntAct) [PMID 28877994]; OBSL1 (BioGRID) [PMID 24711643]; OCLN (IntAct) [PMID 28877994]; OCRL (IntAct) [PMID 28877994]; ODF2 (IntAct) [PMID 35709258]; OGT (IntAct) [PMID 28877994]; OLA1 (IntAct) [PMID 28877994]; OSBPL8 (IntAct) [PMID 28877994]; P4HB (IntAct/BioGRID) [PMID 26344197, 28877994]; PA2G4 (IntAct) [PMID 28877994]; PABPC1 (IntAct) [PMID 28877994]; PACSIN2 (IntAct) [PMID 28877994]; PAICS (IntAct) [PMID 28877994]; PALM (IntAct) [PMID 28877994]; PALM2AKAP2 (IntAct) [PMID 28877994]; PALM3 (IntAct) [PMID 28877994]; PALS1 (IntAct) [PMID 28877994]; PATL1 (IntAct) [PMID 28877994]; PAWR (IntAct) [PMID 28877994].
SAFB interacts with PBXIP1 (IntAct) [PMID 28877994]; PCBP1 (IntAct) [PMID 28877994]; PCBP2 (IntAct) [PMID 28877994]; PCNA (IntAct) [PMID 28877994]; PCYT1A (IntAct) [PMID 28877994]; PDHA1 (IntAct/BioGRID) [PMID 28877994, 29128334]; PDIA6 (BioGRID) [PMID 35831314]; PDLIM1 (IntAct) [PMID 28877994]; PDLIM2 (IntAct) [PMID 28877994]; PEA15 (BioGRID) [PMID 33961781]; PGD (IntAct) [PMID 28877994]; PGK1 (IntAct) [PMID 28877994]; PHB2 (IntAct) [PMID 28877994]; PHGDH (IntAct) [PMID 28877994]; PIAS1 (BioGRID) [PMID 21527249]; PICALM (IntAct) [PMID 28877994]; PIK3C2A (IntAct) [PMID 28877994]; PLBD1 (IntAct) [PMID 28877994]; PLEKHA4 (BioGRID) [PMID 31091453]; PLEKHA7 (IntAct) [PMID 28877994]; PLEKHG3 (IntAct) [PMID 28877994]; PLIN3 (IntAct) [PMID 28877994]; PLS1 (IntAct) [PMID 28877994]; PLS3 (IntAct) [PMID 28877994]; PML (BioGRID) [PMID 34795231].
SAFB interacts with PNN (IntAct) [PMID 28877994]; POLDIP2 (IntAct) [PMID 28877994]; POLR2A (HPRD) [PMID 9671816]; PON2 (IntAct) [PMID 28877994]; POTEE (IntAct) [PMID 28877994]; PPA1 (IntAct) [PMID 28877994]; PPL (IntAct) [PMID 28877994]; PPME1 (IntAct) [PMID 28877994]; PPP1CA (IntAct) [PMID 28877994]; PPP1CB (IntAct/BioGRID) [PMID 26496610, 28877994]; PPP1R12A (IntAct) [PMID 28877994]; PPP1R9B (IntAct) [PMID 28877994]; PPP2CB (IntAct) [PMID 28877994]; PPP2R1A (IntAct) [PMID 28877994]; PRC1 (BioGRID) [PMID 31586073]; PRKACA (IntAct) [PMID 28877994]; PRKAG1 (IntAct) [PMID 28877994]; PRKAR1A (BioGRID) [PMID 22939629]; PRKG1 (IntAct/BioGRID) [PMID 32707033]; PRKN (BioGRID) [PMID 35987950]; PRMT1 (IntAct/BioGRID) [PMID 28877994, 34728620]; PRMT5 (IntAct) [PMID 28877994]; PROCR (IntAct) [PMID 28877994]; PRPSAP2 (IntAct) [PMID 28877994]; PRSS8 (IntAct) [PMID 28877994].
SAFB interacts with PSMC5 (IntAct) [PMID 28877994]; PSMC6 (IntAct) [PMID 28877994]; PSMD11 (IntAct) [PMID 28877994]; PSMD13 (IntAct) [PMID 28877994]; PSMD6 (IntAct) [PMID 28877994]; PSMD7 (IntAct) [PMID 28877994]; PTBP1 (IntAct) [PMID 28877994]; PTPN11 (IntAct) [PMID 35384245]; PURA (IntAct) [PMID 28877994]; PYHIN1 (IntAct/BioGRID) [PMID 25665578, 28077445]; QARS1 (IntAct) [PMID 28877994]; QPRT (IntAct) [PMID 28877994]; RAD18 (BioGRID) [PMID 31076518]; RAE1 (IntAct) [PMID 28877994]; RAI14 (IntAct) [PMID 28877994]; RALBP1 (IntAct) [PMID 28877994]; RALY (IntAct) [PMID 28877994]; RARS1 (IntAct) [PMID 28877994]; RB1 (BIND) [PMID 12629508]; RB1CC1 (IntAct/BioGRID) [PMID 20562859, 34226595]; RBBP4 (BioGRID) [PMID 35831314]; RBBP5 (IntAct) [PMID 28877994]; RBBP7 (BioGRID) [PMID 35831314]; RBM14 (BioGRID) [PMID 35271311]; RBM39 (BioGRID) [PMID 28302793].
SAFB interacts with RBM4 (IntAct) [PMID 28877994]; RBM4B (BioGRID) [PMID 33961781]; RBMX (BioGRID) [PMID 22939629, 35271311]; RBX1 (BioGRID) [PMID 30349055]; RCN1 (IntAct) [PMID 28877994]; RDX (IntAct) [PMID 28877994]; REPS1 (IntAct) [PMID 28877994]; RFC4 (IntAct) [PMID 28877994]; RNF4 (BioGRID) [PMID 29180619, 32521226]; RNF40 (BioGRID) [PMID 35271311]; RNH1 (IntAct) [PMID 28877994]; RP2 (IntAct) [PMID 28877994]; RPL23A (BioGRID) [PMID 35831314]; RPL4 (IntAct) [PMID 28877994]; RPL5 (IntAct) [PMID 28877994]; RPL6 (IntAct) [PMID 28877994]; RPLP0 (IntAct) [PMID 28877994]; RPN1 (IntAct) [PMID 28877994]; RPRD1B (IntAct) [PMID 28877994]; RPSA (IntAct) [PMID 28877994]; RRBP1 (IntAct) [PMID 28877994]; RSPRY1 (IntAct) [PMID 28877994]; RTF2 (IntAct) [PMID 28877994]; SAA1 (BioGRID) [PMID 33961781]; SAFB2 (IntAct/BioGRID/HPRD) [PMID 12660241, 26344197, 35831314].
SAFB interacts with SAP18 (BioGRID) [PMID 22939629]; SDC4 (IntAct) [PMID 28877994]; SEC13 (IntAct) [PMID 28877994]; SEC23A (IntAct) [PMID 28877994]; SEC23B (IntAct) [PMID 28877994]; SEC24C (IntAct) [PMID 28877994]; SEH1L (IntAct) [PMID 28877994]; SEMA7A (IntAct) [PMID 28877994]; SEPHS1 (IntAct) [PMID 28877994]; SEPTIN2 (IntAct) [PMID 28877994]; SEPTIN7 (IntAct/BioGRID) [PMID 22939629, 28877994]; SERPINB1 (IntAct) [PMID 28877994]; SERPINH1 (IntAct) [PMID 28877994]; SET (IntAct) [PMID 28877994]; SETD1A (IntAct) [PMID 28877994]; SF1 (IntAct) [PMID 28877994]; SF3B6 (BioGRID) [PMID 26344197]; SFPQ (IntAct) [PMID 28877994]; SGF29 (IntAct) [PMID 28877994]; SGTA (IntAct) [PMID 28877994]; SH3GL1 (IntAct) [PMID 28877994]; SH3KBP1 (IntAct) [PMID 28877994]; SHKBP1 (IntAct) [PMID 28877994]; SIPA1L3 (IntAct) [PMID 28877994]; SLBP (IntAct) [PMID 28877994].
SAFB interacts with SLC1A3 (IntAct/BioGRID) [PMID 30021884]; SLC2A1 (IntAct) [PMID 28877994]; SLC2A3 (IntAct) [PMID 28877994]; SLC3A2 (IntAct) [PMID 28877994]; SMN1 (IntAct) [PMID 28877994]; SMN2 (IntAct) [PMID 28877994]; SMPDL3B (IntAct) [PMID 28877994]; SMTN (IntAct) [PMID 28877994]; SMU1 (BioGRID) [PMID 22939629]; SNRNP70 (IntAct/BioGRID) [PMID 28877994, 29802200]; SNRPA (BioGRID) [PMID 35271311]; SNRPB (BioGRID) [PMID 35271311]; SNRPC (BioGRID) [PMID 35271311]; SNW1 (IntAct) [PMID 28877994]; SNX9 (IntAct) [PMID 28877994]; SON (BioGRID) [PMID 22939629]; SORBS1 (IntAct) [PMID 28877994]; SORBS2 (IntAct) [PMID 28877994]; SORBS3 (IntAct) [PMID 28877994]; SORD (IntAct) [PMID 28877994]; SPECC1 (IntAct) [PMID 28877994]; SPECC1L (IntAct) [PMID 28877994]; SPINT1 (IntAct) [PMID 28877994]; SPTAN1 (IntAct) [PMID 28877994]; SPTBN1 (IntAct) [PMID 28877994].
SAFB interacts with SQSTM1 (IntAct) [PMID 28877994]; SRC (IntAct) [PMID 28877994]; SREK1 (BioGRID/HPRD) [PMID 14559993]; SRPK1 (IntAct/BioGRID/HPRD) [PMID 11509566, 19674106, 21130767]; SRPK2 (BioGRID) [PMID 26167880]; SRRM1 (BioGRID) [PMID 16159877]; SRRM2 (IntAct) [PMID 28877994]; SRRT (IntAct) [PMID 28877994]; SRSF7 (BioGRID) [PMID 22939629]; SRSF9 (HPRD) [PMID 11118435]; SSB (IntAct) [PMID 28877994]; SSR1 (IntAct) [PMID 28877994]; SSRP1 (BioGRID) [PMID 35271311]; STAC (BioGRID) [PMID 33961781]; STARD10 (IntAct) [PMID 28877994]; STAU1 (BioGRID) [PMID 23125841]; STOML2 (IntAct) [PMID 28877994]; STON2 (IntAct) [PMID 28877994]; STRAP (IntAct) [PMID 28877994]; STUB1 (IntAct) [PMID 28877994]; STX3 (IntAct) [PMID 28877994]; SUGP1 (IntAct) [PMID 28877994]; SUGT1 (IntAct) [PMID 28877994]; SUMO2 (BioGRID) [PMID 32786267]; SURF4 (BioGRID) [PMID 22939629].
SAFB interacts with SYNCRIP (IntAct) [PMID 28877994]; SYNJ1 (IntAct) [PMID 28877994]; SYNPO (IntAct) [PMID 28877994]; TAF15 (BioGRID/HPRD) [PMID 15066997, 29884807]; TAF6 (BioGRID) [PMID 35831314]; TALDO1 (IntAct) [PMID 28877994]; TARDBP (IntAct) [PMID 28877994]; TBC1D2 (IntAct) [PMID 28877994]; TBC1D4 (IntAct) [PMID 28877994]; TBL1XR1 (IntAct) [PMID 28877994]; TBL2 (IntAct) [PMID 28877994]; TCEA1 (IntAct) [PMID 28877994]; TCF3 (BioGRID) [PMID 22354994]; TCOF1 (IntAct) [PMID 28877994]; TFAM (BioGRID) [PMID 35831314]; TFG (IntAct) [PMID 28877994]; TFRC (IntAct/BioGRID) [PMID 28877994, 34709727]; THG1L (IntAct) [PMID 28877994]; THOC6 (IntAct) [PMID 28877994]; TIMM50 (IntAct) [PMID 28877994]; TIPARP (BioGRID) [PMID 35439318]; TJP1 (IntAct) [PMID 28877994]; TJP2 (IntAct/HPRD) [PMID 12403786, 28877994]; TJP3 (IntAct) [PMID 28877994]; TMEM43 (IntAct) [PMID 28877994].
SAFB interacts with TMOD1 (IntAct) [PMID 28877994]; TMOD2 (BioGRID) [PMID 22939629]; TMOD3 (IntAct) [PMID 28877994]; TMPO (IntAct) [PMID 28877994]; TMPRSS2 (BioGRID) [PMID 34709727]; TNKS1BP1 (IntAct) [PMID 28877994]; TNRC6A (IntAct) [PMID 28877994]; TNRC6B (IntAct) [PMID 28877994]; TOM1 (IntAct) [PMID 28877994]; TOMM40 (IntAct) [PMID 28877994]; TOP1 (BioGRID) [PMID 35271311]; TOP3B (BioGRID) [PMID 34709727]; TP53 (IntAct/BioGRID) [PMID 21130767]; TP53BP1 (BioGRID) [PMID 22990118]; TP63 (IntAct/BioGRID) [PMID 20085233]; TPBG (BioGRID) [PMID 22939629]; TPM1 (IntAct) [PMID 28877994]; TRA2B (BioGRID) [PMID 35831314]; TRIM28 (IntAct/BioGRID) [PMID 28877994, 32068487]; TRIM55 (BioGRID) [PMID 22939629]; TRIM67 (BioGRID) [PMID 36215168]; TRIOBP (IntAct) [PMID 28877994]; TRMT112 (BioGRID) [PMID 22939629]; TUBA1B (IntAct) [PMID 28877994]; TUFM (IntAct) [PMID 28877994].
SAFB interacts with TWF1 (IntAct) [PMID 28877994]; TWF2 (IntAct) [PMID 28877994]; U2AF1 (BioGRID) [PMID 22939629]; U2AF2 (BioGRID) [PMID 22939629]; UACA (IntAct) [PMID 28877994]; UBB (IntAct) [PMID 28877994]; UBQLN2 (BioGRID) [PMID 30442662]; UBXN1 (IntAct) [PMID 28877994]; UNC45A (IntAct) [PMID 28877994]; UNK (BioGRID) [PMID 25737280]; USP39 (BioGRID) [PMID 22939629]; USP45 (IntAct/BioGRID) [PMID 19615732]; USP5 (IntAct/BioGRID) [PMID 28877994, 35831314]; USP7 (IntAct) [PMID 28877994]; UTP14A (BioGRID) [PMID 22939629]; VASN (BioGRID) [PMID 22939629]; VCL (IntAct) [PMID 28877994]; VCP (IntAct) [PMID 28877994]; VDAC1 (IntAct/BioGRID) [PMID 29128334]; VIL1 (IntAct) [PMID 28877994]; VPS26A (IntAct) [PMID 28877994]; VPS37B (IntAct) [PMID 28877994]; VTA1 (IntAct) [PMID 28877994]; VTN (BioGRID) [PMID 22939629]; WDR1 (IntAct) [PMID 28877994].
SAFB interacts with WDR18 (IntAct) [PMID 28877994]; WDR5 (IntAct) [PMID 28877994]; WDR77 (IntAct) [PMID 28877994]; WDR82 (IntAct) [PMID 28877994]; WWP2 (BioGRID) [PMID 31048545]; XRCC1 (IntAct) [PMID 28877994]; XRCC5 (IntAct/BioGRID) [PMID 28877994, 35831314]; XRCC6 (IntAct) [PMID 28877994]; XRN1 (IntAct) [PMID 28877994]; XRN2 (IntAct) [PMID 28877994]; YAP1 (IntAct) [PMID 28877994]; YBX1 (IntAct) [PMID 28877994]; YES1 (IntAct) [PMID 28877994]; YWHAE (IntAct) [PMID 28877994]; ZBED1 (IntAct) [PMID 28877994]; ZBTB2 (BioGRID) [PMID 33301849]; ZC3H18 (BioGRID) [PMID 22939629, 29298432]; ZCCHC3 (IntAct) [PMID 28877994]; ZFP41 (BioGRID) [PMID 26186194]; ZMYND8 (BioGRID) [PMID 25593309]; ZNF703 (IntAct) [PMID 28877994]; ZRANB1 (BioGRID) [PMID 35944360].